HAD Asp-based phosphatases
Homo sapiens, HGNC gene groups

The HAD phosphatase family are named after the bacterial enzyme haloacid dehydrogenase and employ an Asp-based catalytic mechanism. The family includes both protein and non-protein phosphatases. References: PMID:22607316.

Identifier: HGNC group 1083
Parent terms: subgroup of Phosphatases
Child terms with annotated genes: HAD Asp-based protein phosphatases (14); HAD Asp-based non-protein phosphatases (14)

HAD Asp-based protein phosphatases (14):
CTDNEP1, CTDP1, CTDSP1, CTDSP2, CTDSPL, CTDSPL2, EYA1, EYA2, EYA3, EYA4, MDP1, PDXP, TIMM50, UBLCP1

HAD Asp-based non-protein phosphatases (14):
ENOPH1, LPIN3, PSPH, EPHX2, PHOSPHO1, LPIN1, PMM1, NANP, LHPP, PMM2, LPIN2, PUDP, PNKP, PHOSPHO2
